interleukin-4 receptor binding (GO:0005136)
Homo sapiens, miEAA, GO Annotations indirect mature

microRNAs (5):
hsa-miR-24-3p, hsa-miR-335-5p, hsa-miR-340-5p, hsa-miR-429, hsa-miR-503-3p
